microRNA set: glomerular epithelium development
Species: Homo sapiens
Database: miEAA, miRPathDB GO Biological process mature

microRNAs (2):
hsa-miR-199a-5p, hsa-miR-200b-5p
